Organism: Homo sapiens
Source: Enrichr
Each entry lists genes read from a pathway figure of a published paper.

## PMC7940950 F2
Genes: BAP1, BAD, CRK, DOCK2, SHE, ITK

## PMC7555571 F1
Genes: SRC, AIP, ARNT, CYP1A2, AHRR, CYP1A1, AHR, CYP1B1

## PMC7659517 F1
Genes: ACE2, ACLY, SARS1, LDHA, GLA, PDK1

## PMC6864436 F7
Genes: SMAD5, BMP2, SMAD1, SMAD9, CAMP, RUNX2

## PMC7865483 F7
Genes: PANK1, PPCS, FGF2, PPCDC, COASY

## PMC7961955 F7
Genes: RET, SRC, KIT, FLT3, AXL, MTOR, EGFR

## PMC4383231 F1
Genes: MAG, CPT2, LPL, GPAT2, GPAT4, GPAT3, CD36, LPA

## PMC6592856 F3
Genes: LATS2, RHOA, LATS1, TAFAZZIN, MST1, NF2, SAV1, LAT

## PMC7912927 F1
Genes: RHEB, ILK, PTEN, TSC2, TSC1, RICTOR, PDK1, MTOR

## PMC3736482 F3
Genes: SRC, IGF1, VCAM1, EGFR, ICAM1, JAK2

## PMC8007787 F1
Genes: VIT, CBS, BHMT, CAT, MTHFR

## PMC5220330 F1
Genes: IL33, MYD88, TRAF6, IRAK1, IRAK4, IL1RAP

## PMC5324334 F7
Genes: CDKN1A, CCNE2, CDK2, CDK1, TP53

## PMC7563527 F1
Genes: TGFB1, SHH, CCL12, HGF, CCL2, CCN2

## PMC5830900 F1
Genes: TGFB1, BMP4, HGF, IGF1, MSX2

## PMC7014277 F3
Genes: PLK1, ATM, CDC25A, PPL, CDC25B, ATR, CDC25C

## PMC8074531 F1
Genes: PAK1, IRS1, SNAP23, PLP2, VAMP2, RAC1, PDK1

## PMC7106955 F1
Genes: CARS1, GPX4, TFRC, NCOA4, SLC3A2, ADA

## PMC7249489 F3
Genes: GSK3B, APC, WNT5A, LRP6, LRP5

## PMC7249327 F3
Genes: MOS, MAK, CDK1, MYT1, ARPP19

## PMC5539153 F8
Genes: BAD, BCL2L1, BCL2, BAX, MTOR, MDM2

## PMC7552614 F10
Genes: SMAD3, SMAD2, NOTCH1, NOTCH2, SMAD4, MTOR

## PMC6338642 F7
Genes: BMP4, SMAD5, SMAD4, CDK6, SMAD1, CDK4

## PMC7471649 F6
Genes: TGFB1, ZEB1, CDH3, CDH1, FN1

## PMC5644649 F3
Genes: LCK, CD4, ARF1, SYK, BAD, PACS1, ARF6, CDC42

## PMC7439102 F4
Genes: PCNA, AR, GML, ATM, PTEN, GML2, ATR, PML

## PMC7533107 F1
Genes: TRPM2, CXCL8, GSDMD, CAT, NEK7, NLRP3, TLR4

## PMC7175142 F1
Genes: XBP1, TRADD, BCL2, BAX, FADD, ATF6, BID

## PMC7799025 F1
Genes: TRAF5, STAT3, GAB2, GAB1, TRAF3

## PMC7193099 F2
Genes: LATS2, LATS1, TAFAZZIN, MST1, TAOK1, SAV1

## PMC7582682 F1
Genes: PCNA, MAGT1, TRPM7, MTOR, RUNX2

## PMC149906 F5
Genes: BMP4, EMX2, FGF8, FOXG1, SPRY1

## PMC5082570 F1
Genes: DMGDH, BAD, PIPOX, SARDH, GNMT

## PMC7323198 F2
Genes: ACE2, BECN1, TF, TRF, NLRP3, SKP2

## PMC7200337 F6
Genes: ACE2, IL6, CCL12, TLR9, IL6R, CCL2, TLR7

## PMC6407710 F7
Genes: POLE, ACE, APC, RPE, ME2, CIT, PPIE, CS

## PMC7019846 F2
Genes: ELF2, TG, IRS1, EIF4E, MTOR

## PMC8070086 F6
Genes: BAD, MLST8, RICTOR, PDK1, TRIB3, MTOR

## PMC2810618 F8
Genes: BMP4, ERBB2, HAS2, ERBB3, NFATC1, HBEGF, EGFR

## PMC7778498 F1
Genes: CXCL12, PTH, WNT10B, BMP2, MB, IFNG, DKK1, DKK2


Collection: PFOCR Pathways 2023
